# PMC6302140 F11

Organism: Homo sapiens
Source: Enrichr library PFOCR Pathways 2023
Set type: genes read from a pathway figure of a published paper
Resource: https://pfocr.wikipathways.org/

Genes (13):
COX7B, EDF1, ATP6V1D, RAB27A, EEIG2, DCXR, PAFAH1B3, TUBB3, MYL12B, SGSH, MYL12A, GOLT1B, SOD2

Study: PMC6302140
